mating behavior, sex discrimination
Mus musculus, Gene Ontology annotations

The behavior of individuals for the purpose of discriminating between the sexes, for the purpose of finding a suitable mating partner.

Identifier: GO:0048047
Synonyms: mating behaviour, sex discrimination
Parent terms: is a mating behavior
Aspect: biological process
Evidence codes: IMP mutant phenotype

Genes annotated directly (1):
- Trpc2 (transient receptor potential cation channel, subfamily C, member 2): acts upstream of or within, IMP PMID:11823606; IMP PMID:11972034
